# hyperosmotic stress resistance: decreased (ethylene glycol)

Organism: Saccharomyces cerevisiae S288C
Source: Saccharomyces Genome Database phenotype annotations

Genes whose perturbation gives this phenotype (2):
- BDF1 (chromatin-binding protein BDF1): null, classical genetics, no growth PMID:7816623
- SUP45 (translation termination factor eRF1): reduction of function, classical genetics PMID:20444877

Parent terms: is a hyperosmotic stress resistance: decreased
